uncharacterized-2
Escherichia coli K-12, iModulonDB, PRECISE 278

Function: Unknown Function
Category: Uncharacterized
Method: independent component analysis of RNA-seq profiles; genes with weights of opposite sign move in opposite directions

Genes (42):
- rbsD (D-ribose pyranase): weight +0.204
- nlpD (murein hydrolase activator NlpD): weight +0.133
- yodC (protein YodC): weight +0.128
- yjjV (putative metal-dependent hydrolase YjjV): weight +0.116
- cobS (cobalamin 5'-phosphate synthase): weight +0.098
- nsrR (DNA-binding transcriptional regulator NsrR): weight +0.096
- cobT (nicotinate-nucleotide--dimethylbenzimidazole phosphoribosyltransferase): weight +0.095
- yggN (DUF2884 domain-containing protein YggN): weight +0.095
- menH (2-succinyl-6-hydroxy-2,4-cyclohexadiene-1-carboxylate synthase): weight +0.093
- queE (putative 7-carboxy-7-deazaguanine synthase QueE): weight +0.092
- livJ (branched chain amino acid/phenylalanine ABC transporter periplasmic binding protein): weight +0.089
- asnA (asparagine synthetase A): weight +0.084
- glk (glucokinase): weight +0.081
- cra (DNA-binding transcriptional regulator Cra): weight +0.080
- ygbE (DUF3561 domain-containing inner membrane protein YgbE): weight +0.078
- yiaT (outer membrane protein YiaT): weight +0.076
- ydgH (DUF1471 domain-containing protein YdgH): weight +0.075
- yjjU (putative patatin-like phospholipase YjjU): weight +0.075
- mdtI (multidrug/spermidine efflux pump membrane subunit MdtI): weight -0.074
- nuoK (NADH:quinone oxidoreductase subunit K): weight +0.072
- aspC (aspartate aminotransferase): weight +0.071
- ldhA (D-lactate dehydrogenase): weight +0.070
- xylB (xylulokinase): weight +0.069
- sfsA (sugar fermentation stimulation protein A): weight +0.068
- ydfZ (putative selenoprotein YdfZ): weight +0.067
- yfiM (DUF2279 domain-containing protein YfiM): weight +0.067
- ascG (DNA-binding transcriptional repressor AscG): weight +0.067
- ybhC (outer membrane lipoprotein YbhC): weight +0.066
- yobF (DUF2527 domain-containing protein YobF): weight -0.065
- mrp (P-loop NTPase family protein Mrp): weight +0.065
- nuoJ (NADH:quinone oxidoreductase subunit J): weight +0.063
- yhjR (PF10945 family protein YhjR): weight +0.062
- rpmH (50S ribosomal subunit protein L34): weight -0.062
- ompW (outer membrane protein W): weight +0.061
- potH (putrescine ABC transporter membrane subunit PotH): weight +0.060
- yggR (Type II/IV secretion system family protein): weight +0.059
- ghxP (guanine/hypoxanthine transporter GhxP): weight +0.059
- ylbH (pseudo): weight +0.058
- wbbH (putative O-antigen polymerase): weight +0.058
- erpA (iron-sulfur cluster insertion protein ErpA): weight +0.057
- yeaD (putative aldose 1-epimerase YeaD): weight +0.057
- ftsE (cell division protein FtsE): weight +0.057
